regulation of apoptotic process involved in outflow tract morphogenesis
Mus musculus, Gene Ontology annotations

Any process that modulates the frequency, rate or extent of apoptotic process involved in outflow tract morphogenesis.

Identifier: GO:1902256
Parent terms: is a regulation of apoptotic process involved in development
Regulates: regulates apoptotic process involved in outflow tract morphogenesis
Child terms with annotated genes: negative regulation of apoptotic process involved in outflow tract morphogenesis (2)
Aspect: biological process
Evidence codes: IMP mutant phenotype

Genes annotated directly (1):
- Tgfb2 (transforming growth factor, beta 2): involved in, IMP PMID:11390347

Further genes annotated to more specific terms (2):
Foxc1, Foxc2
